# NONHSAG053031

Organism: Homo sapiens
Source: miEAA, NPInter mature

microRNAs (2):
- hsa-miR-218-1-3p
- hsa-miR-382-5p
